Organism: Homo sapiens
Source: Gene Ontology annotations
Aspect: cellular component
Evidence codes: IBA biological aspect of ancestor; IEA electronic annotation; ISS sequence or structural similarity

Genes annotated directly (6):
- EFCAB6 (EF-hand calcium binding domain 6): is active in, IEA
- SPMIP11 (sperm microtubule inner protein 11): is active in, IBA; IEA
- SPMIP6 (sperm microtubule inner protein 6): is active in, IEA
- SPMIP8 (sperm microtubule inner protein 8): is active in, IBA; IEA
- SPMIP9 (sperm microtubule inner protein 9): is active in, IEA
- TEKTIP1 (tektin bundle interacting protein 1): is active in, ISS; IBA; IEA

Genes annotated directly: is active in, ISS; IEA (21):
- CFAP107 (cilia and flagella associated protein 107)
- CFAP141 (cilia and flagella associated protein 141)
- CFAP161 (cilia and flagella associated protein 161)
- CFAP68 (cilia and flagella associated protein 68)
- CFAP95 (cilia and flagella associated protein 95)
- CIMIP2A (ciliary microtubule inner protein 2A)
- CIMIP2C (ciliary microtubule inner protein 2C)
- DUSP21 (dual specificity phosphatase 21)
- EFHB (EF-hand domain family member B)
- EFHC2 (EF-hand domain containing 2)
- MNS1 (meiosis specific nuclear structural 1)
- NME7 (NME/NM23 family member 7)
- PIERCE1 (piercer of microtubule wall 1)
- PIERCE2 (piercer of microtubule wall 2)
- RIBC1 (RIB43A domain with coiled-coils 1)
- RIBC2 (RIB43A domain with coiled-coils 2)
- SPAG8 (sperm associated antigen 8)
- TEKT1 (tektin 1)
- TEKT2 (tektin 2)
- TEKT3 (tektin 3)
- TEKT5 (tektin 5)

Genes annotated directly: is active in, ISS (4):
- EFHC1 (EF-hand domain containing 1)
- TEKT4 (tektin 4)
- CFAP53 (cilia and flagella associated protein 53)
- SAXO4 (stabilizer of axonemal microtubules 4)

GO term: axonemal A tubule inner sheath
A structural network of microtubule inner proteins (MIPs) located inside the lumen of the A tubule of the axonemal microtubule doublet that helps stabilize the A tubule.
Identifier: GO:0160111
Parent terms: is a cellular anatomical structure; part of A axonemal microtubule; part of axonemal microtubule doublet inner sheath
